RNA polymerase I general transcription initiation factor activity
Candida parapsilosis CDC317, Gene Ontology annotations

A general transcription initiation factor activity that contributes to transcription start site selection and transcription initiation of genes transcribed by RNA polymerase I. Factors required for RNA polymerase I transcription initiation include upstream activation factor (UAF), core factor (CF), TATA binding protein (TBP) and RRN3. In all species characterized, RNA polymerase I transcribes a large polycistronic transcript that is processed into several mature rRNAs (3 or 4 depending on the species), including the large subunit rRNA (28S in humans), the small subunit rRNA (18S in humans), as well as one or two additional smaller rRNAs (the 5.8S rRNA in humans). In most species, this large rRNA transcript is the sole product of RNA polymerase I. However there are rare exceptions, such as Trypanosoma brucei, where RNA polymerase I also transcribes certain mRNAs.

Identifier: GO:0001181
Synonyms: general RNA polymerase I transcription factor activity; RNA polymerase I transcription general initiation factor activity
Parent terms: is a general transcription initiation factor activity
Aspect: molecular function
Evidence codes: IEA electronic annotation

Genes annotated directly (1):
- RRN11 (Rrn11p): enables, IEA
